Organism: Mus musculus
Source: miEAA, miRTarBase mature

microRNAs (4):
mmu-miR-3082-5p, mmu-miR-448-5p, mmu-miR-188-3p, mmu-miR-3057-3p

microRNA set: Zfp971
